stomach glandular region gastric gland
Mus musculus, Alliance of Genome Resources curated wild-type expression

Identifier: EMAPA:27181
Parent terms: part of stomach glandular region mucosa
Aspect: anatomical structure

Genes expressed here (12):
- Bhlha15 (basic helix-loop-helix family, member a15): (TS28, RNA in situ) PMID:34391772
- Cblif (cobalamin binding intrinsic factor): (TS28, immunohistochemistry) PMID:34391772; (TS28, RNA in situ) PMID:34391772
- Cd44 (CD44 antigen): (TS28, immunohistochemistry) PMID:34391772
- Gper1 (G protein-coupled estrogen receptor 1): (TS28, RNA in situ) PMID:34391772
- Iqgap3 (IQ motif containing GTPase activating protein 3): (TS28, RNA in situ) PMID:34391772
- Lgr5 (leucine rich repeat containing G protein coupled receptor 5): (TS28, RNA in situ) PMID:34391772
- Mki67 (antigen identified by monoclonal antibody Ki 67): (TS28, RNA in situ) PMID:34391772; (TS28, immunohistochemistry) PMID:34391772
- Muc6 (mucin 6, gastric): (TS28, RNA in situ) PMID:34391772
- Pdx1 (pancreatic and duodenal homeobox 1): (TS28, immunohistochemistry) PMID:34391772
- Pgc (progastricsin (pepsinogen C)): (TS28, knock-in reporter) PMID:34391772; (TS28, immunohistochemistry) PMID:34391772; 1 more
- Runx3 (runt related transcription factor 3): (TS28, immunohistochemistry) PMID:34391772
- Tnfrsf19 (tumor necrosis factor receptor superfamily, member 19): (TS28, RNA in situ) PMID:34391772
